# m7G(5')pppN diphosphatase complex

Organism: Mus musculus
Source: Gene Ontology annotations
Aspect: cellular component
Evidence codes: IEA electronic annotation; IPI physical interaction; ISO sequence orthology

A homodimeric protein complex that catalyzes the reaction: 7-methylguanosine-5'-triphospho-5'-pholynucleotide + H20 = 7-methylguanosine-5'-phosphate + polynucleotide.

Genes annotated directly (1):
- Dcps (decapping enzyme, scavenger): part of, IPI PMID:16001405; IEA; ISO

Identifier: GO:0106095
Synonyms: 7-methylguanosine-5'-triphospho-5'-polynucleotide 7-methylguanosine-5'-phosphohydrolase enzyme; DCS1 decapping scavenger complex; M(7)G(5')pppN pyrophosphatase enzyme; m7G(5')pppN diphosphatase enzyme; m7G(5')pppN pyrophosphatase enzyme
Parent terms: is a phosphatase complex
